Organism: Mus musculus
Source: miEAA, GO Annotations indirect mature

microRNAs (27):
mmu-miR-329-3p, mmu-miR-709, mmu-miR-532-3p, mmu-miR-15a-5p, mmu-miR-195a-5p, mmu-miR-107-3p, mmu-miR-298-5p, mmu-miR-15b-5p, mmu-miR-546, mmu-miR-128-3p, mmu-miR-7b-5p, mmu-miR-590-3p, mmu-miR-669b-5p, mmu-miR-103-3p, mmu-miR-5127, mmu-miR-706, mmu-miR-362-3p, mmu-miR-1907, mmu-miR-3065-5p, mmu-miR-124-3p, mmu-miR-129-5p, mmu-miR-16-5p, mmu-miR-497a-5p, mmu-miR-1906, mmu-miR-150-5p,
mmu-miR-122-5p, mmu-miR-322-5p

microRNA set: 3'-5'-RNA exonuclease activity (GO:0000175)
